Set: stat4
Species: Homo sapiens
Database: Harmonizome dataset GeneRIF Biological Term Annotations
Description: signal transducer and activator of transcription 4. The protein encoded by this gene is a member of the STAT family of transcription factors. In response to cytokines and growth factors, STAT family members are phosphorylated by the receptor associated kinases, and then form homo- or heterodimers that translocate to the cell nucleus where they act as transcription activators. This protein is essential for mediating responses to IL12 in lymphocytes, and regulating the differentiation of T helper cells. Mutations in this gene may be associated with systemic lupus erythematosus and rheumatoid arthritis. Alternate splicing results in multiple transcript variants that encode the same protein. [provided by RefSeq, Aug 2011] (NCBI Entrez Gene Database, 6775)
Set type: biological term
Association: gene-biological term associations from literature-supported statements describing functions of genes
Measurement: association by literature curation

Genes (40):
- FAM167A (family with sequence similarity 167 member A)
- IL23R (interleukin 23 receptor)
- MIR212 (microRNA 212)
- NAA25 (N-alpha-acetyltransferase 25, NatB auxiliary subunit)
- IFNG (interferon gamma)
- MIR132 (microRNA 132)
- STAT6 (signal transducer and activator of transcription 6)
- IFNAR2 (interferon alpha and beta receptor subunit 2)
- S100A4 (S100 calcium binding protein A4)
- TGFB1 (transforming growth factor beta 1)
- MIR141 (microRNA 141)
- GATA3 (GATA binding protein 3)
- IL17A (interleukin 17A)
- CHRM3 (cholinergic receptor muscarinic 3)
- TRAF1 (TNF receptor associated factor 1)
- TNFAIP3 (TNF alpha induced protein 3)
- PIAS2 (protein inhibitor of activated STAT 2)
- MIR200A (microRNA 200a)
- LAMTOR5 (late endosomal/lysosomal adaptor, MAPK and MTOR activator 5)
- BANK1 (B cell scaffold protein with ankyrin repeats 1)
- IRF5 (interferon regulatory factor 5)
- NOS3 (nitric oxide synthase 3)
- IL21 (interleukin 21)
- PADI4 (peptidyl arginine deiminase 4)
- ETS1 (ETS proto-oncogene 1, transcription factor)
- DOK1 (docking protein 1)
- CTLA4 (cytotoxic T-lymphocyte associated protein 4)
- PRF1 (perforin 1)
- STAT4 (signal transducer and activator of transcription 4)
- TBX21 (T-box transcription factor 21)
- IKZF1 (IKAROS family zinc finger 1)
- BLK (BLK proto-oncogene, Src family tyrosine kinase)
- IL2 (interleukin 2)
- IFNA1 (interferon alpha 1)
- HLA-DRA (major histocompatibility complex, class II, DR alpha)
- C1QA (complement C1q A chain)
- NFKB1 (nuclear factor kappa B subunit 1)
- C5 (complement C5)
- STAT1 (signal transducer and activator of transcription 1)
- IL12A (interleukin 12A)
